Organism: Rattus norvegicus (genes given as human orthologs)
Source: Harmonizome dataset MoTrPAC Rat Endurance Exercise Training
Set type: tissue sample
Association: gene-tissue sample association by differential expression of gene across tissue samples
Measurement: gene expression by RNA-seq

High expression (1567):
NR1I4, CSN1S2BP, QSOX1, TMPRSS4, DHRS11, CRABP2, CLCA1, SFRP4, CSN1S1, XKRX, SIDT1, SLC5A1, SCGB2A2, RAPSN, C1QTNF6, F3, MUC15, SOD1, CD5, GLYCAM1, SPMIP11, CPE, CTSZ, DMKN, BCL2L15,
THY1, FAM20A, ENDOU, SCN3A, C1QTNF5, CSN3, FASN, COL3A1, MIA, GNB4, C1QL2, ENPP5, GJB1, HEPACAM2, AURKA, XYLT2, CYFIP2, ADCYAP1R1, COL6A1, IL33R, LALBA, RNF225, COL1A2, LILRB1, CCDC102A,
SBSN, KRT20, SAT1, FADS1, SIK1, FCER2, BANK1, ACACB, OLAH, FCRL5, ID3, TRIM47, ACOT1, PCCA, HRH3, HMGCS2, ACSM1, CNP, TTC28, KRT23, SLC25A35, AQP3, CFB, CTSC, IRAG1,
COL1A1, C3, SLC12A2, FCHO1, LCN2, MMP2, ABCG2, LAX1, CRYBG2, ISLR, ADCY3, BTN1A1, TBX18, AASS, STAT6, BGN, CD40LG, RSPO3, MCCC2, DCLRE1C, STARD10, ARHGAP39, SREBF1, ASPN, ATP8B2,
SPARC, GJB4, DNAJC6, SMPDL3B, COL6A2, IGHM, TFPI, SLAMF6, PMFBP1, MUC1, ISLR2, EPB41L3, IL21R, NFATC4, SNTG2, GALNT14, PIGR, DPYSL2, CCDC141, NTNG2, MMP12, MYADM, JUND, TNFRSF14, CPZ,
SEC14L3, NKD2, PM20D1, MAPK7, SPIB, GPR176, NECTIN3, HACD2, TMEM79, WDFY1, CPXM1, ELN, CST6, MYO1B, FAM20C, ACY1, CYP24A1, HTRA1, WFDC3, ITPRIPL2, AACS, DGKH, BIRC3, CASK, THBS3,
AP3B2, ADAM19, WNT7B, CTSK, COL5A1, JDP2, ADAMTS2, NOTCH3, PDGFRB, DGKB, NPY1R, FOXH1, MIEN1, CYP26B1, RASIP1, C2CD4D, NPC2, RRAD, MRPS6, ELF4, CPNE2, SMR3B, KCNJ8, PDGFB, TBCEL,
FCRLA, LUM, ITPRID1, PLA2G2A, COL5A2, FN1, LOXL3, SLC44A4, DHTKD1, RHOF, ACSF2, EGFL6, ALDOC, CCL22, ALPL, RGS4, PIK3R5, HIF1A, SCGB2A1, LGALS7, BRSK1, ACBD7, ARAP2, MPHOSPH6, B3GNT5,
REM1, DTX4, CYP20A1, WFDC2, LPO, POU2F2, AZGP1, FBN1, KCNN4, STK26, CARMIL2, CCN5, ZNF260, IQGAP2, TWSG1, SS18, DCBLD2, IFITM10, CARS1, ECH1, NLRC5, ENTPD6, BMP1, SLC1A1, ADCY10,
RIPOR1, FSTL1, NES, TMEM150C, DSG1, NUMBL, TXK, NXN, IL4I1, CCL19, MT1A, COPS9, BTF3P11, TBKBP1, SEMA5A, ACADVL, GJB2, GAPT, SERPINF1, ELFN1, OTOS, TMEM25, SLC28A3, GNG2, NLRC3,
SH3PXD2B, SLPI, RASA3, ADORA2A, LTBP2, STEAP4, SOWAHB, NCAM1, MOXD1, TRAF3IP3, GP2, BNIPL, ECM1, WDFY4, MMP9, RHPN2, CCR7, POU2AF1, NXF1, SSC5D, ELOVL4, RHOJ, SLC14A1, VEGFD, PAK6,
CCL7, PINLYP, CYP1A1, CXCR5, PCOLCE, CLIC6, CSN2, GPX8, SLC45A3, PTH1R, C1GALT1, SYT15, ST3GAL4, DPEP3, ANGPT2, PPIC, FREM2, NKPD1, CD2, FABP3, NUDT14, COQ7, BCAN, FMO1, PXDC1,
KCP, ACAA2, TLCD3B, ME1, SELL, TUBB2B, SPIRE1, ARSL, PTPRCAP, CCR1, PASK, FAM110A, DOCK11, MAMDC2, ELOVL3, STXBP2, TRAF1, CACNB4, CD177, CYB5D2, DOK2, EAF2, TNFRSF1B, CTNNA1, FKBP7,
PCP4L1, CD48, RNF166, CLCN6, CBX7, CD28, ENOX1, KRT10, SPARCL1, AADAT, ACAP1, ATP2C2, SLC36A2, CHST1, WNK2, MS4A1, NLRP10, LYZL1, MRPL14, HMGCLL1, ZYX, TMEM132E, S1PR2, OPRPN, CAPN5,
APBA1, MAPK1IP1L, NWD2, ITGA11, UCP3, OLFML2B, CYRIA, ADGRG1, TNFRSF18, GPRC5B, LRBA, YBX1, PLEKHG1, ASMT, TSPAN1, WWP1, OSGEPL1, HSDL2, CNPY4, NFKB2, ECI1, SELENON, CCND2, RAB4A, TAPBP,
G6PD, C7, GPR27, COL15A1, CSK, NTRK3, ACOT2, MAP3K3, FCGBP, OLFM1, PTBP3, MRGPRF, SLC44A3, MRC2, TBC1D10C, NDUFA11, HCLS1, FNDC1, IRF5, SLC49A3, SLC13A2, IKBIP, TRIM46, GLIPR2, GAP43,
SAMSN1, NR2F2, BATF3, ITK, FAM124A, ANGPTL1, ADAMTS14, ESM1, ATP12A, GIPR, XCR1, GNG11, AWAT2, CD22, GREM1, BCL11B, MLF2, TNFRSF21, SLC6A6, MEOX2, SVEP1, SLC7A11, VAMP3, ANXA8, POMT1,
ZDHHC8, DPYSL3, RPTOR, CLTA, SLC16A1, PLET1, CMBL, CD74, LPCAT1, FTH1, NPTXR, GALNT6, TMEM245, AMZ1, PPFIA4, SOX5, LRRC23, TSPO, GSTA4, KCNJ5, DBN1, ACACA, DNM1, FHOD3, FOXRED2,
FUT4, IKZF3, SLC2A3, SLC4A7, ATP10B, ANKRD44, MGST2, COX7C, COL6A6, ELF5, CD207, ALDH6A1, TMEM71, ADAM23, PHF5A, LRRC32, CCDC124, CD180, UMODL1, EVC, NCKAP5, SYT17, UNC13A, CYB561A3, MIMS2,
SLC25A42, EXOC3L2, DHRS3, DZIP1, NID2, MPRIP, BICDL2, CORO1A, FILIP1L, CNMD, ADGRG6, COL8A1, CORO7, TPRG1L, CLDN10, CYB561, SRPX, LYSMD2, CD79B, MYC, ANTXR1, CD3E, CIAO1, RAMP2, KCNG2,
ABCC9, AEBP1, GLRX3, IGFBP7, MTHFS, PTGIR, TNFRSF13C, DCTN2, VHL, GNAI2, ATM, TLR7, CD34, PLEKHG2, SPP1, PTGDS, MGP, LRRC8C, DBT, MOCOS, PRRG2, PROM2, ERCC6, XXYLT1, CDR2L,
HIPK1, PDXK, TYRO3, SEMA6B, PSMF1, USF3, RECQL5, CHRM3, AQP1, DPP7, PDE2A, CD40, LHFPL6, CLDN5, EID1, TSC22D3, MYO9B, CCDC107, GPR4, LOX, SLC25A16, NAALAD2, ESYT3, ZFP36L2, SPATA31F1,
LOXL1, CST3, LAMA2, EPN3, ANGPTL2, CSF1, TMEM131L, CCK, OGT, ADAM11, EDEM1, ENO1, MED15, APEH, ZAP70, UBA7, KRT15, MECOM, UCHL3, SGCG, UBASH3A, CREG1, GLMP, LACC1, ATRNL1,
HSPA14, PROS1, COL9A2, EPHA3, LIMD2, HOXD10, LIMD1, B2M, CD248, PCTP, PEAK1, TMEM147, MCCC1, LAMA5, FAT2, MRPL12, CUBN, TTC38, ATP6V1C2, ETFDH, CASS4, RCAN3, BTBD9, PDE1A, DENND1C,
CHPT1, ARG1, BCL11A, CCN2, MSLN, HEATR5A, FNDC5, LAPTM5, GYS2, OAF, ADHFE1, GRPEL2, FAM171A2, CD7, MAN2B2, NBL1, RBCK1, SASH3, RND1, DDR2, BAK1, CIART, SH3BP5, PALM2AKAP2, LDHB,
SIRPA, PRRX1, BCAR1, MFAP4, MYO1G, APOA1, MTURN, EGFR, CCND3, CRACR2B, IER3, COXFA4, LGALS12, SLC22A3, PPM1L, MPC2, MPG, GAL, PDGFRL, ZC3H12D, GBP7, DUSP1, EMP1, GPC6, CTR9,
CHMP4C, RHBDL3, ASAP1, PRRT1, C1S, RHBDL2, TLR9, MCEE, TGFBR3, RESP18, SERPINA11, CCDC47, VSTM4, FMO3, TNFSF12, MKI67, PLCH2, COL18A1, SLC16A2, DPY19L1, RABGAP1L, SERPINE2, DDRGK1, MMP14, RGS5,
SCARF1, LRRN3, TNFRSF1A, TNFSF13, PALM, GPR174, MYO5A, GPNMB, SPN, MSRB2, ZFHX4, TRAT1, LTC4S, GPSM1, CASP3, JADE2, FBLN7, CBR3, RAB3IL1, KLHL42, NID1, CHRDL2, CERCAM, ATP6V1C1, ADH6,
MCM5, SYT11, LRATD1, SNX20, PDE6H, PDLIM1, ANKRD10, DDX11, GNG7, NIPAL3, SLC38A3, LRG1, ADGRL4, TOE1, RAPGEF6, CD37, PRKAG2, TRAF3IP2, NKG7, NRROS, UAP1, SYNE3, LFNG, WNT5A, KRT71,
PYGL, ARHGEF2, IGSF9, ITGAL, ACER1, IRAK3, OVOL2, PBRM1, OGN, CYBRD1, DPY19L3, SPMAP2L, SPSB1, MFGE8, CSPG4, ITGBL1, EMP3, GNAS, SIT1, FOXK1, OSMR, PIK3CG, CLSPN, SLC38A10, TALDO1,
FAM3B, TC2N, TIMP2, PLEKHN1, CD226, GAL3ST1, SRRM1, ALDH1A2, RAB31, TIFAB, IMPDH1, ABHD1, SPRY4, ATP5F1E, LRRC25, LOXL2, PKD1, IL2RB, SYNJ1, BLNK, ALDH3A2, CD93, SLC9A1, PPL, VASN,
SERPINA12, CAMK4, JAG2, HS3ST6, FAM149A, RINL, SCNN1A, CREB3L1, PAPLN, SH2D2A, EPS8L2, OSBPL2, RIPOR3, NDUFS2, AIG1, ACVRL1, ETV4, WASHC5, PRDM8, ZFP36, PPP1R18, ITGA5, TRPC6, GALNT16, RASGRP2,
MRPL28, PTPN12, ALDH5A1, MSN, DEPP1, CDH3, HINT2, APC2, FAM89A, STK10, DUSP4, TSPYL2, RWDD2A, RMDN2, SERPINH1, ANO9, SACK1G, SGMS1, PCMTD1, RAB2B, CD200, THBS2, PLEKHO2, MEST, PLVAP,
SH3D19, PRSS23, ARHGAP9, FGD6, LAMB2, COX16, PRSS27, CATSPERZ, ARL8A, CMIP, EPHA2, PPP1R15A, THBS1, FERMT3, IVD, DTX2, ASB9, DHX8, HS1BP3, SERPINB8P1, CCL5, ABR, TINAGL1, FAM241A, RAP1GAP,
CLU, MYL12B, ANTXR2, IGFBP6, SERPING1, RAB20, ABI3BP, TOM1L1, PTGFRN, CD38, GRIP2, ENC1, POGLUT2, TCF7, PDE3B, BID, CRIP1, EPS8L1, CDK1, TFAP2E, GLUL, KLHL29, CLIC2, PDGFRA, LRRC26,
HOXC4, GLIS2, ZEB1, EVL, CTSL, CR2, ST6GAL1, CD3D, SDF2L1, CDO1, PPP2R5B, PICK1, SULT1E1, TMEM150A, ABHD6, CFD, PLEKHO1, TNMD, IFT52, CENPF, ITGB2, SIGLEC1, TGFB1, SH3PXD2A, ERAP1,
GDF10, SKAP1, ITGB5, MAFB, CHP1, INTS12, CD164L2, MFAP2, SELENOP, PAX5, CCNA2, CRAT, LAPTM4B, MAN2B1, ABLIM2, NTRK2, IRX4, SLC6A20, GNPTG, CFI, DSC2, ADD1, IL36G, PPT1, B3GNT2,
HS3ST1, NAP1L1, DCN, TMEM204, ALDH4A1, MXRA8, NCKAP5L, CSGALNACT2, EMCN, RAB3IP, ITGA4, PIGZ, MEX3B, C1R, CLEC4D, EFNA3, MRPL35, POFUT2, TGFBR2, NOTCH4, CD19, ITGB7, JAML, RNF39, TBX2,
CAPRIN1, NFAM1, MAGIX, HHIPL2, KRT1, HUWE1, FBLN2, HDAC9, ASAH1, TCAF2, STAC, PLSCR1, CDT1, ASCL2, FEZ1, WNT16, BCAT2, KRTCAP3, CACNA1D, VCAN, EMILIN2, SLC2A9, COL14A1, FBXO21, PPIF,
EHHADH, FERMT1, PRSS8, TSPAN11, COL4A4, RSRP1, IL6R, CAMK1D, GAS1, ROBO1, MAML1, HHEX, RNF111, LDHD, GPR37L1, ARPP21, SAMD8, HSD17B10, PPP1R9B, ATOH8, RECK, CD276, ARHGEF19, SH3TC1, ITGB1,
RIMBP2, SPHK1, ERF, LTBP1, NELL1, ARF4, TES, VASH1, AP3M2, POGLUT3, SLC12A7, RASA4, RIN3, CROT, ARHGAP40, IL2RG, SLC25A17, NDUFB7, TGFB3, DPT, ANKRD35, PTPRO, OLFML3, HERC1, CTSH,
TECPR1, MIER2, TBC1D5, EEF1G, SPINT2, FRMD6, SLC22A17, FBXO32, RIMKLB, VIM, GM2A, MBOAT2, PRKX, MTHFD2, MYCL, EVPL, TIMP3, CKAP4, ZCCHC2, PLIN2, TMEM164, CD163, SATB1, CYGB, BCL7B,
PHF1, KIF2C, HPRT1, CERK, ADAMTS12, TLN1, VPS35L, LMF2, RBM3, ASPSCR1, CTSW, PABPC1, ABHD5, MRC1, MAS1L, TGFBI, PCCB, SEC31A, TMSB4X, GLS, RGS16, TGFB1I1, NDUFA9, PTPRC, PAM,
SEZ6, COPG2, ESAM, LCP1, PRKCB, LEKR1, WDR59, IGSF10, CCR5, SHOX2, VBP1, APBB2, SLC8A1, MYBPH, STARD9, CCDC8, ADRA2A, WRNIP1, ADGRA2, GSDMD, CELF2, RPL21, SEC61A2, GSTM1, ADAP2,
DPAGT1, SPON1, SULF1, FAM111A, LCP2, NCKAP1L, GPSM3, F13A1, CD247, IGF1R, RBMS2, PLN, NAPSA, TMPRSS13, GIT2, CXCL9, EGFLAM, NCALD, ARHGAP30, CAVIN3, DNAJC4, ABHD14B, CNRIP1, SLC9A9, XPNPEP2,
GPR132, PMVK, CORO2B, TBC1D2B, GRB10, MFSD12, RNF38, NEU2, MFSD6, PCLO, METTL27, GGCT, PDK4, SIGLEC15, RNF207, LY75, TRPV2, VWA8, CUEDC1, GALNT3, PLA2G2F, HIF3A, OGFRL1, TYROBP, SLC9A4,
CASP8, CCM2, PHC2, FOSB, NDUFS4, HADHB, MNDA, CD27, GPD2, KDR, PCIF1, CDH5, GPR75, PERP, IMPA2, HDAC4, TIMP4, GUCY1A1, TRIM2, MCAT, TTK, STARD4, RAB39A, DENND1A, GUCY1B1,
VAV1, KDM3A, PPM1K, ARHGAP25, TUBGCP2, LAMC3, PLXND1, AP3S2, GABBR1, IRF8, DGKD, HTR5BP, ANG, PNP, EFHD2, MAP4K4, ARHGEF3, CHP2, TRIL, TMEM200C, POMGNT1, TTC16, MGST3, CD274, RPL27A,
SPTBN2, FNBP4, POSTN, FAM43A, EEF2K, CTSD, PTPRG, AKR7A3, DYNC1LI2, SLC9A2, PLPP1, NGEF, RYK, ARL4D, CYFIP1, SHC1, EPB41L1, GLT8D2, GSN, ITM2C, C3AR1, NACAD, COL4A2, DCAF15, SYNPO,
ARHGAP31, SEMA3B, CSN1S2AP, ANXA3, SHROOM4, NRG4, DUSP2, EFHC1, MOGAT2, SLTM, VNN1, BTLA, LEFTY1, GRHPR, NEU1, RTL9, PLCB2, CEL, SCPEP1, FXYD3, ASPM, CSF1R, ZKSCAN1, VPS50, NAV2,
SCARA5, TOP2A, PCDH18, OSBPL9, GFPT2, RHOQ, ATP2B1, ZCRB1, PON1, PDGFD, WHRN, PCDHGC3, NLGN2, TMEFF2, LMNA, C4B, PJA2, PARM1, DDX39B, UPK1B, RASSF2, B4GALNT1, MTMR12, CYS1, AHCYL1,
REEP6, ARAP3, SLC43A3, CD3G, DNAJC18, CALD1, TP63, DENND5A, EVI2B, NCOA3, MAF, GGA2, KLRK1, SPTLC3, RIGI, CHPF, CCDC122, S100A6, LEF1, IGF2BP1, MARCHF2, NOL3, PMP22, PRELP, KRT18,
GPRC5C, DRC9, LAMC1, ADGRV1, THSD1, LIME1, HVCN1, PLPP2, VKORC1, ANKRD13D, MGMT, ANAPC13, GAS7, MLLT6, JCHAIN, POLR1C, SPTSSA, OGDHL, KRT8, SLCO3A1, CDS2, FCGR1A, APPL1, ACRBP, NFE2L3,
PABIR2, SEPTIN1, GGT1, NWD1, PLD5, BST2, DERL3, DAPK2, PI4KA, GMFG, MAPRE3, COL28A1, FZD8, PLD2, CHDH, ARHGEF5, SEPTIN8, CPSF6, SALL2, OSR2, RBFA, TMEM45B, FCHSD2, OXSM, EBF1,
BTN2A2, NTMT1, CREB3L4, RGS2, ADARB1, FGD3, AXL, ABCB9, ZRSR2P1, ZC3HAV1, MACF1, SLC29A1, FXYD7, KANK2, GLB1, GZMM, CORO1C, IL1R2, SOX17, FCRL2, SLC46A1, MRPS23, SMAD6, RAB3D, IL31RA,
ATP11A, FKBP9, ADAMTS16, SH2B3, DONSON, CBX6, GCGR, INSYN1, SP6, PTPRT, BCOR, COQ3, LRP5, FSCN1, CHRNA1, GDF11, PARK7, AGMO, TK1, ICA1, R3HDM2, GRIA2, KIFC2, SRCAP, SLC5A9,
ALOX5, PLAC9, SEMA5B, MOB3A, ANKIB1, MRPL16, TWIST1, MYO1F, MICU1, STRADA, IL34, S100A4, PTN, PLD4, GRK3, CBFA2T3, EDNRA, TRPM6, CNR2, MGAM, SOD3, SRI, KRT79, RAB25, SH2B2,
WASF2, PNISR, APBB1IP, SRD5A1, SPART, LRRC14, YBX2, CCDC50, F10, A3GALT2, CPQ, NT5E, C1QA, FYB1, LRRK1, ALB, CFH, TECR, PSAPL1, ANPEP, ANKS4B, CPT1C, SLC27A6, NDUFB3, CTNNAL1,
GNPDA2, LIPG, VSX1, PPFIBP2, MRAP, ALOX15, MAP1B, ICOS, ABCC5, VDAC2, PRIMA1, KITLG, RNASE2, NRXN1, CHCHD10, RHOH, SOX7, RASGRP1, AKR7A2, CDH13, USP40, FLVCR2, MRPS5, ESRRA, ESYT1,
ARHGDIB, TCF7L1, CCR6, B3GALNT1, EPB41, DMC1, FKBP10, PARP3, TRERF1, PPFIBP1, CLDN4, MAN1A1, PI15, TM4SF1, FYN, SLC38A1, MMP3, MPC1, PRDX1, PHB1, CLEC18A, ADRA1B, LRRN4CL, CYP27B1, DECR1,
SLC25A23, TNIP3, PCDH15, TMBIM1, TAFA5, EFEMP1, B3GNT9, RBMS3, RAB43, CHRM4, IGFBP5, BSG, ARHGEF37, FAM171A1, RAB8B, TTPA, ZCCHC24, BNIP2, ORC1, NXPE1, RASGEF1C, TSKU, AKNA, CD6, TNRC18P2,
CGNL1, IL27RA, ARHGEF10L, COA3, LRRIQ4, LRP1, GPR157, FCMR, SPON2, ADRA1D, CXCL13, EPS8, DGKA, C1QB, FLRT3, CRMP1, NDUFA13, MEIS3P1, CD59, ST8SIA1, CDC42BPB, ABCC10, NFE2L1, LRFN3, CDHR2,
POF1B, ADAM8, MIER1, LYVE1, NKAP, PSD4, CADM3, SNRNP70, PROX1, THRSP, CREB5, LAMC2, ATP13A4, APLNR, LY9, CLEC12B, CDC37

Set: t70-white-adipose_consensus
